Organism: Mus musculus
Source: MSigDB 2026.2.Mm, GO biological process

Members (27):
Naa10, Dnajb2, Hspa8, Cryaa, Hspb1, Bag5, Hspb6, Sdf2l1, Hspa1a, Dnaja4, Hspa14, Pdcl, Snrnp70, Sdf2, Hdac4, Hspa2, B2m, Hspa5, Hspa13, Hspa1l, Cryab, Hspa1b, Hsp90aa1, Hspa9, Dnaja2,
Hspb2, Hspd1

Set: GOBP_PROTEIN_REFOLDING
protein refolding
Exact source: GO:0042026
